Organism: Homo sapiens
Source: Harmonizome dataset DrugBank Drug Targets
Set type: drug
Association: protein-drug associations by manual literature curation
Measurement: association by literature curation

Genes (14):
TUBB1 TUBB4B TUBB3 TUBA3E TUBA1A TUBB6 TUBB2B TUBA4A TUBA1C TUBB TUBB2A TUBA3C TUBA1B TUBA4B

Gene list: CYT997
Link: http://www.drugbank.ca/drugs/DB05147
